GO term: positive regulation of protein localization
Species: Rattus norvegicus
Database: Gene Ontology annotations
Description: Any process that activates or increases the frequency, rate or extent of a protein localization.
Identifier: GO:1903829
Synonyms: positive regulation of cellular protein localisation; positive regulation of cellular protein localization; up regulation of cellular protein localisation; up regulation of cellular protein localization; up-regulation of cellular protein localisation; up-regulation of cellular protein localization
Parent terms: is a regulation of protein localization; is a positive regulation of biological process
Regulates: positively regulates intracellular protein localization
Child terms with annotated genes: positive regulation of protein transport (299); positive regulation of protein localization to chromatin (3); positive regulation of protein localization to lysosome (4); positive regulation of protein localization to cell-cell junction (4); positive regulation of protein localization to nucleus (103); positive regulation of protein localization to spindle pole body (1); positive regulation of protein localization to synapse (4); positive regulation of protein localization to cilium (10); positive regulation of protein localization to mitochondrion (11); positive regulation of protein localization to cell periphery (81); positive regulation of protein localization to centrosome (7); positive regulation of protein localization to chromosome, telomeric region (3); positive regulation of protein localization to phagocytic vesicle (3); positive regulation of protein localization to kinetochore (2); positive regulation of protein localization to membrane (98); positive regulation of protein localization to endoplasmic reticulum (3); positive regulation of protein localization to endosome (14); positive regulation of protein localization to cell leading edge (1); positive regulation of protein localization to cell surface (26)
Aspect: biological process
Further genes annotated only to more specific terms: 491
Evidence codes: IDA direct assay; IEA electronic annotation; IGI genetic interaction; IMP mutant phenotype; ISO sequence orthology; ISS sequence or structural similarity

Genes annotated directly (12):
- Adam22 (ADAM metallopeptidase domain 22): involved in, IMP PMID:30598502
- Cdh1 (cadherin 1): involved in, ISS; IEA; ISO
- Cyld (CYLD lysine 63 deubiquitinase): acts upstream of or within, ISO
- Dsp (desmoplakin): involved in, IMP PMID:25225338; ISS; IEA; ISO
- Iqgap1 (IQ motif containing GTPase activating protein 1): involved in, IMP PMID:23987506
- Mapre1 (microtubule-associated protein, RP/EB family, member 1): involved in, IMP PMID:25225338; ISS; ISO
- Nptn (neuroplastin): involved in, IMP PMID:22389504
- Ppp1r9b (protein phosphatase 1, regulatory subunit 9B): involved in, IDA PMID:18216290
- Prkg2 (protein kinase cGMP-dependent 2): involved in, IGI with RGD:733228 PMID:15466490
- Septin12 (septin 12): involved in, ISS; IEA; ISO
- Src (SRC proto-oncogene, non-receptor tyrosine kinase): involved in, IEA
- Vps35 (VPS35 retromer complex component): involved in, IEA

Genes annotated directly: involved in, ISO (7):
Map1a Mapt Nedd9 Pkp3 Prkaa2 Sfn Xirp2

Genes annotated directly: involved in, IEA; ISO (4):
Prkaa1, Cep128, Dsc2, Terf2

Genes annotated directly: involved in, ISS; ISO (4):
Amotl2, Cdh2, Jup, Vim
